microRNA set: NAV1
Species: Homo sapiens
Database: miEAA, miRTarBase mature

microRNAs (107):
hsa-miR-1207-5p, hsa-miR-125a-3p, hsa-miR-1266-3p, hsa-miR-1273h-5p, hsa-miR-1294, hsa-miR-1343-3p, hsa-miR-1470, hsa-miR-149-3p, hsa-miR-1914-3p, hsa-miR-2113, hsa-miR-2117, hsa-miR-218-5p, hsa-miR-24-3p, hsa-miR-26b-3p, hsa-miR-30b-3p, hsa-miR-30c-1-3p, hsa-miR-30c-2-3p, hsa-miR-3122, hsa-miR-3140-3p, hsa-miR-3166, hsa-miR-3184-5p, hsa-miR-3619-3p, hsa-miR-3665, hsa-miR-3682-5p, hsa-miR-3688-5p,
hsa-miR-3689a-3p, hsa-miR-3689b-3p, hsa-miR-3689c, hsa-miR-3691-3p, hsa-miR-383-3p, hsa-miR-3913-3p, hsa-miR-3913-5p, hsa-miR-3940-3p, hsa-miR-423-5p, hsa-miR-4273, hsa-miR-4279, hsa-miR-4284, hsa-miR-4316, hsa-miR-4469, hsa-miR-4474-3p, hsa-miR-450a-1-3p, hsa-miR-4510, hsa-miR-452-3p, hsa-miR-4667-3p, hsa-miR-4681, hsa-miR-4688, hsa-miR-4711-3p, hsa-miR-4728-5p, hsa-miR-4736, hsa-miR-4763-3p,
hsa-miR-4777-3p, hsa-miR-483-5p, hsa-miR-485-5p, hsa-miR-486-3p, hsa-miR-5003-3p, hsa-miR-5010-3p, hsa-miR-5193, hsa-miR-5194, hsa-miR-552-5p, hsa-miR-5581-3p, hsa-miR-574-5p, hsa-miR-580-5p, hsa-miR-6127, hsa-miR-6129, hsa-miR-6130, hsa-miR-6133, hsa-miR-627-5p, hsa-miR-6513-5p, hsa-miR-660-3p, hsa-miR-6734-5p, hsa-miR-6738-5p, hsa-miR-6742-3p, hsa-miR-6743-5p, hsa-miR-6749-3p, hsa-miR-6756-5p,
hsa-miR-6758-5p, hsa-miR-6760-5p, hsa-miR-6767-5p, hsa-miR-6779-5p, hsa-miR-6780a-5p, hsa-miR-6780b-3p, hsa-miR-6783-3p, hsa-miR-6785-5p, hsa-miR-6788-5p, hsa-miR-6799-5p, hsa-miR-6852-5p, hsa-miR-6856-5p, hsa-miR-6867-5p, hsa-miR-6873-5p, hsa-miR-6883-5p, hsa-miR-6884-5p, hsa-miR-7-5p, hsa-miR-7106-5p, hsa-miR-7150, hsa-miR-7156-5p, hsa-miR-758-3p, hsa-miR-7974, hsa-miR-7977, hsa-miR-8081, hsa-miR-8084,
hsa-miR-8485, hsa-miR-887-5p, hsa-miR-891a-3p, hsa-miR-9-5p, hsa-miR-924, hsa-miR-937-5p, hsa-miR-939-3p
